# Nuclear factor - kappa b (NF-KB)

Organism: Drosophila melanogaster
Source: FlyBase gene groups

Members (3):
- dl (dorsal)
- Dif (Dorsal-related immunity factor)
- Rel (Relish)

Identifier: FBgg0000614
Parent terms: subgroup of Rel homology domain transcription factors (RHD)
